# all-trans retinoic acid 18-hydroxylase activity

Organism: Canis lupus familiaris
Source: Gene Ontology annotations
Aspect: molecular function
Evidence codes: IEA electronic annotation

Catalysis of the reaction: all-trans-retinoate + O2 + reduced [NADPH--hemoprotein reductase] = all-trans-18-hydroxyretinoate + H+ + H2O + oxidized [NADPH--hemoprotein reductase].

Genes annotated directly (1):
- CYP26A1 (cytochrome P450 family 26 subfamily A member 1): enables, IEA

Identifier: GO:0062183
Parent terms: is a monooxygenase activity
